Organism: Saccharomyces cerevisiae
Source: YeastCyc, ConsensusPathDB

Genes (5):
- TYW1 (putative tRNA 4-demethylwyosine synthase)
- PPM2 (tRNA methyltransferase PPM2)
- TYW3 (tRNA methyltransferase TYW3)
- TRM12 (tRNA(Phe) (4-demethylwyosine(37)-C(7)) aminocarboxypropyltransferase)
- TRM5 (tRNA (guanine) methyltransferase)

Pathway: wybutosine biosynthesis
